# Palatopharyngeal incompetence

Organism: Homo sapiens
Source: Enrichr library Rare Diseases AutoRIF Gene Lists
Set type: genes associated with a disease
Resource: https://amp.pharm.mssm.edu/geneshot/

Genes (95):
ABR, ADM, ANKRD11, APP, ARC, ARVCF, BAD, BMF, BOK, C2, C3, C5, C6, CAD, CAPS, CAST, CD4, CDC45, CLTCL1, COIL, COMT, CPO, CRKL, DDT, DSP,
F2, F3, FGF10, FGFR1, FGFR2, FOXP3, FRY, FST, GAL, GAN, GART, GSC, GSR, GSTT1, GSTT2, HLA-A, HLA-B, HLA-DQB1, HOXA13, HOXA3, HP, INHA, ITCH, KCNK9, KIF21A,
KIT, LARS1, LEP, MARS1, MRAS, MSC, MSN, MTHFR, MYF5, MYOD1, NF1, NF2, NMS, NPS, NSF, OTX2, PAX3, POR, PRKN, PRRX1, PTER, PTH, PTS, RAN, REN,
RHO, SARS1, SELL, SLC7A1, SLC7A2, SLC7A4, SMCP, SNAP29, SNRPN, SRI, SRM, TBX1, TLX1, TNN, TST, TUBB3, TUBB6, UFD1, VCL, VIP
